Organism: Mus musculus
Source: Mouse Genome Informatics, Mammalian Phenotype annotations of single-gene genotypes

Genes whose perturbation gives this phenotype (14):
- Ctsl (cathepsin L): Ctsl<nkt>/Ctsl<nkt> PMID:12163394
- Dlx5 (distal-less homeobox 5): Dlx5<tm1Jlr>/Dlx5<tm1Jlr> PMID:10433912
- Eya1 (EYA transcriptional coactivator and phosphatase 1): Eya1<tm1Rilm>/Eya1<tm1Rilm> PMID:10471511
- Gas1 (growth arrest specific 1): Gas1<tm1Fan>/Gas1<tm1Fan> PMID:17525797
- Gsc (goosecoid homeobox): Gsc<tm1Bhr>/Gsc<tm1Bhr> PMID:7555726
- Hoxa2 (homeobox A2): Hoxa2<tm1Grid>/Hoxa2<tm1Grid> PMID:8565828
- Idua (iduronidase, alpha-L): Idua<tm1Efn>/Idua<tm1Efn> PMID:15111796
- Morc2a (microrchidia 2A): Morc2a<em1(IMPC)Wtsi>/Morc2a<em1(IMPC)Wtsi>
- Pax8 (paired box 8): Pax8<tm1Pgr>/Pax8<tm1Pgr> PMID:14981357
- Prkra (protein kinase, interferon inducible double stranded RNA dependent activator): Prkra<tm1Gcs>/Prkra<tm1Gcs> PMID:16571658
- Psph (phosphoserine phosphatase): Psph<tm1a(EUCOMM)Hmgu>/Psph<tm1a(EUCOMM)Hmgu>
- Sfn (stratifin): Sfn<Er>/Sfn<Er> PMID:6643653
- Tbx1 (T-box 1): Tbx1<tm1Pa>/Tbx1<tm1Pa> PMID:15652707
- Tshz1 (teashirt zinc finger family member 1): Tshz1<tm1Core>/Tshz1<tm1Core> PMID:17586487

Further genes annotated to more specific terms (4):
- Ece1 (endothelin converting enzyme 1)
- Fbxo11 (F-box protein 11)
- Fgfr1 (fibroblast growth factor receptor 1)
- Isl1 (ISL1 transcription factor, LIM/homeodomain)

Phenotype: abnormal external auditory canal morphology
any structural anomaly of the canal that connects the outer and middle ear
Identifier: MP:0006033
Synonyms: abnormal external meatus
Parent terms: is a abnormal outer ear morphology
Child terms with annotated genes: absent external auditory canal (5); excessive cerumen (3); external auditory canal stenosis (1)
